# regulation of TOR signaling (GO:0032006)

Organism: Caenorhabditis elegans
Source: WormEnrichr library GO Biological Process GeneRIF Predicted zscore
Set type: genes predicted for the term from their co-expression with genes already linked to it

Genes (200):
aat-5, abts-3, acy-3, aex-3, akap-1, alg-1, apl-1, atf-7, azin-1, B0198.3, bam-2, C24A8.6, C34F6.10, camt-1, ccch-1, ceh-18, cfi-1, ckr-2, clip-1, cpna-1, cpna-5, csnk-1, daf-16, daf-5, deb-1,
dgk-1, dip-2, dkf-2, dlk-1, dmd-6, dnbp-1, dyc-1, dyn-1, eat-6, egl-10, egl-13, egl-19, egl-30, egl-4, egl-44, egl-8, ephx-1, eps-8, exc-7, F21D12.3, F26F12.3, F28C1.3, F32B5.7, F43B10.1, feh-1,
fkh-9, fln-2, fmil-1, frm-3, frm-7, ftt-2, gbb-1, gfrl-1, gid-2, gpb-1, gpcp-1, grk-1, H10E21.5, hda-4, hif-1, hlb-1, hlh-30, ifbp-1, inx-1, ist-1, jac-1, jph-1, K05F1.6, K09F5.6, K10C3.4,
kcc-2, kin-1, kin-2, kin-20, kin-29, kin-36, klp-4, kola-1, ldb-1, lec-3, let-526, let-756, lev-10, lgc-39, lim-9, lin-14, lin-59, M02E1.1, mbl-1, mca-3, mdt-15, miz-1, mlk-1, mnk-1, mpz-1,
mrp-1, mvk-1, ncs-2, ncx-2, ndrr-2, nep-11, nep-2, nfki-1, nhr-1, nhr-14, nhr-3, nhr-45, nhr-88, nhx-4, nkb-1, nlg-1, nrx-1, olrn-1, pac-1, par-1, pat-12, pde-3, pde-4, pes-4, pitp-1,
pkc-1, plc-1, plx-2, pry-1, ptp-1, ptp-3, qui-1, R04E5.8, rbc-1, rgs-6, rho-1, rig-3, rpy-1, saeg-1, sca-1, scd-1, sem-4, shn-1, sipa-1, slo-1, sma-9, soc-2, spv-1, sup-37, syd-1,
T12A7.2, T13H5.1, T21B6.3, T23F2.2, T28D6.4, tax-6, tmem-184, toe-4, tom-1, tpa-1, trp-2, tub-2, unc-1, unc-10, unc-103, unc-11, unc-13, unc-14, unc-16, unc-18, unc-2, unc-36, unc-43, unc-44, unc-49,
unc-51, unc-53, unc-7, unc-70, unc-73, unc-82, unc-83, unc-9, unc-94, vha-13, vhp-1, W05B5.1, W05F2.4, W06H8.6, xbx-5, Y43E12A.2, Y43F8C.3, Y54G2A.26, Y97E10C.1, zag-1, ZC190.4, zfh-2, zfp-1, zoo-1, zyx-1
